Organism: Homo sapiens
Source: TransmiR v3, ChIP-seq

Level 1: binding at a predicted promoter (202):
hsa-mir-548al, hsa-mir-129-2, hsa-mir-1302-3, hsa-mir-27b, hsa-mir-3691, hsa-mir-1538, hsa-mir-3137, hsa-mir-4729, hsa-mir-4795, hsa-mir-339, hsa-mir-3913-1, hsa-mir-6744, hsa-mir-24-1, hsa-mir-422a, hsa-mir-885, hsa-mir-197, hsa-mir-10397, hsa-mir-3960, hsa-mir-10393, hsa-mir-5010, hsa-mir-152, hsa-mir-6730, hsa-mir-3150b, hsa-mir-153-1, hsa-mir-4999,
hsa-mir-3155a, hsa-mir-7-2, hsa-mir-6796, hsa-mir-23b, hsa-mir-12128, hsa-mir-5093, hsa-mir-4757, hsa-mir-617, hsa-mir-6773, hsa-mir-8072, hsa-mir-3134, hsa-mir-548at, hsa-mir-3180-1, hsa-mir-6750, hsa-mir-3180-3, hsa-mir-4466, hsa-mir-4256, hsa-mir-1228, hsa-mir-548s, hsa-mir-2467, hsa-mir-10398, hsa-mir-1296, hsa-mir-7107, hsa-mir-4440, hsa-mir-6131,
hsa-mir-128-1, hsa-mir-5004, hsa-mir-4699, hsa-mir-6737, hsa-mir-626, hsa-mir-4746, hsa-mir-604, hsa-mir-4734, hsa-mir-1243, hsa-mir-3925, hsa-mir-8076, hsa-mir-12121, hsa-mir-6755, hsa-mir-6859-2, hsa-mir-3135a, hsa-mir-4754, hsa-mir-4479, hsa-mir-5189, hsa-mir-3184, hsa-mir-6080, hsa-mir-12136, hsa-mir-638, hsa-mir-330, hsa-mir-12130, hsa-mir-4660,
hsa-mir-1302-10, hsa-mir-4638, hsa-let-7g, hsa-mir-3675, hsa-mir-10396a, hsa-mir-608, hsa-mir-193b, hsa-mir-6745, hsa-mir-12127, hsa-mir-555, hsa-mir-10395, hsa-mir-6736, hsa-mir-3529, hsa-mir-10394, hsa-mir-8082, hsa-mir-12115, hsa-mir-4667, hsa-mir-4687, hsa-mir-1250, hsa-mir-338, hsa-mir-6793, hsa-mir-563, hsa-mir-4690, hsa-mir-4514, hsa-mir-9986,
hsa-mir-16-1, hsa-mir-5708, hsa-mir-4308, hsa-mir-4444-1, hsa-mir-6749, hsa-mir-107, hsa-mir-6814, hsa-mir-12122, hsa-mir-618, hsa-mir-9-3, hsa-mir-3180-4, hsa-mir-4496, hsa-mir-3609, hsa-mir-4442, hsa-mir-2861, hsa-mir-1909, hsa-mir-4640, hsa-mir-12114, hsa-mir-4503, hsa-mir-9898, hsa-mir-4751, hsa-mir-6501, hsa-mir-7705, hsa-mir-550a-3, hsa-mir-548aw,
hsa-mir-4633, hsa-mir-4520-2, hsa-mir-657, hsa-mir-10392, hsa-mir-670, hsa-mir-658, hsa-mir-8075, hsa-mir-15a, hsa-mir-219a-1, hsa-mir-5692c-2, hsa-mir-3928, hsa-mir-6823, hsa-mir-3613, hsa-mir-7155, hsa-mir-7-3, hsa-mir-4678, hsa-mir-4429, hsa-mir-1184-1, hsa-mir-564, hsa-mir-335, hsa-mir-1843, hsa-mir-1271, hsa-mir-10399, hsa-mir-4441, hsa-mir-4522,
hsa-mir-10400, hsa-mir-146b, hsa-mir-12119, hsa-mir-3678, hsa-mir-1179, hsa-mir-5787, hsa-mir-365a, hsa-mir-639, hsa-mir-1301, hsa-mir-6753, hsa-mir-4716, hsa-mir-6772, hsa-mir-6081, hsa-mir-4449, hsa-mir-4784, hsa-mir-4726, hsa-mir-4525, hsa-mir-6740, hsa-mir-1234, hsa-mir-5693, hsa-mir-5187, hsa-mir-3159, hsa-mir-661, hsa-mir-4669, hsa-mir-6505,
hsa-mir-938, hsa-mir-4785, hsa-mir-4748, hsa-mir-4800, hsa-mir-6784, hsa-mir-3913-2, hsa-mir-548f-3, hsa-mir-3143, hsa-mir-4712, hsa-mir-11401, hsa-mir-5194, hsa-mir-3193, hsa-mir-4737, hsa-mir-3648-2, hsa-mir-6842, hsa-mir-5696, hsa-mir-486-1, hsa-mir-4728, hsa-mir-3145, hsa-mir-4793, hsa-mir-6835, hsa-mir-6513, hsa-mir-1183, hsa-mir-1537, hsa-mir-5703,
hsa-mir-26a-2, hsa-mir-7-1

Level 2: binding at a promoter supported by high-throughput data (397):
hsa-let-7a-1 hsa-let-7d hsa-let-7f-1 hsa-mir-101-2 hsa-mir-103a-1 hsa-mir-103a-2 hsa-mir-106b hsa-mir-1180 hsa-mir-1181 hsa-mir-1226 hsa-mir-1227 hsa-mir-1236 hsa-mir-1253 hsa-mir-1254-1 hsa-mir-1255a hsa-mir-1268b hsa-mir-1278 hsa-mir-1285-1 hsa-mir-1287 hsa-mir-1288 hsa-mir-1289-1 hsa-mir-1291 hsa-mir-1292 hsa-mir-1302-4 hsa-mir-1303
hsa-mir-1304 hsa-mir-1306 hsa-mir-1307 hsa-mir-130b hsa-mir-1322 hsa-mir-1343 hsa-mir-140 hsa-mir-1539 hsa-mir-15b hsa-mir-16-2 hsa-mir-17 hsa-mir-182 hsa-mir-1825 hsa-mir-183 hsa-mir-185 hsa-mir-186 hsa-mir-18a hsa-mir-1908 hsa-mir-191 hsa-mir-1914 hsa-mir-1915 hsa-mir-192 hsa-mir-194-2 hsa-mir-19a hsa-mir-19b-1
hsa-mir-20a hsa-mir-21 hsa-mir-2110 hsa-mir-2116 hsa-mir-22 hsa-mir-2277 hsa-mir-2278 hsa-mir-25 hsa-mir-2909 hsa-mir-301a hsa-mir-301b hsa-mir-3064 hsa-mir-30b hsa-mir-30c-1 hsa-mir-30d hsa-mir-30e hsa-mir-3115 hsa-mir-3121 hsa-mir-3122 hsa-mir-3128 hsa-mir-3130-2 hsa-mir-3132 hsa-mir-3136 hsa-mir-3140 hsa-mir-3146
hsa-mir-3150a hsa-mir-3153 hsa-mir-3157 hsa-mir-3158-1 hsa-mir-3160-1 hsa-mir-3163 hsa-mir-3165 hsa-mir-3177 hsa-mir-3179-1 hsa-mir-3179-4 hsa-mir-3181 hsa-mir-3189 hsa-mir-3192 hsa-mir-320a hsa-mir-320b-2 hsa-mir-324 hsa-mir-33a hsa-mir-340 hsa-mir-3605 hsa-mir-361 hsa-mir-3611 hsa-mir-3614 hsa-mir-3618 hsa-mir-3646 hsa-mir-3651
hsa-mir-3652 hsa-mir-3653 hsa-mir-3654 hsa-mir-3655 hsa-mir-3656 hsa-mir-3657 hsa-mir-3662 hsa-mir-3677 hsa-mir-3680-1 hsa-mir-3680-2 hsa-mir-3684 hsa-mir-3692 hsa-mir-375 hsa-mir-3909 hsa-mir-3912 hsa-mir-3916 hsa-mir-3917 hsa-mir-3939 hsa-mir-3944 hsa-mir-423 hsa-mir-425 hsa-mir-4258 hsa-mir-4263 hsa-mir-4295 hsa-mir-4315-1
hsa-mir-4315-2 hsa-mir-4326 hsa-mir-4434 hsa-mir-4435-1 hsa-mir-4435-2 hsa-mir-4438 hsa-mir-4448 hsa-mir-4453 hsa-mir-4467 hsa-mir-4485 hsa-mir-4498 hsa-mir-4504 hsa-mir-4506 hsa-mir-4511 hsa-mir-4512 hsa-mir-4515 hsa-mir-4517 hsa-mir-4519 hsa-mir-4523 hsa-mir-4534 hsa-mir-454 hsa-mir-455 hsa-mir-4639 hsa-mir-4641 hsa-mir-4642
hsa-mir-4644 hsa-mir-4646 hsa-mir-4647 hsa-mir-4651 hsa-mir-4653 hsa-mir-4655 hsa-mir-4657 hsa-mir-4658 hsa-mir-4663 hsa-mir-4664 hsa-mir-4665 hsa-mir-4666a hsa-mir-4672 hsa-mir-4677 hsa-mir-4685 hsa-mir-4691 hsa-mir-4706 hsa-mir-4707 hsa-mir-4709 hsa-mir-4720 hsa-mir-4721 hsa-mir-4723 hsa-mir-4727 hsa-mir-4730 hsa-mir-4738
hsa-mir-4741 hsa-mir-4742 hsa-mir-4744 hsa-mir-4749 hsa-mir-4750 hsa-mir-4755 hsa-mir-4761 hsa-mir-4762 hsa-mir-4765 hsa-mir-4766 hsa-mir-4771-2 hsa-mir-4774 hsa-mir-4775 hsa-mir-4777 hsa-mir-4779 hsa-mir-4781 hsa-mir-4782 hsa-mir-4786 hsa-mir-4804 hsa-mir-484 hsa-mir-499a hsa-mir-5000 hsa-mir-5001 hsa-mir-5009 hsa-mir-5047
hsa-mir-5088 hsa-mir-5089 hsa-mir-5090 hsa-mir-5091 hsa-mir-5094 hsa-mir-5193 hsa-mir-544b hsa-mir-548aa-2 hsa-mir-548ar hsa-mir-548bb hsa-mir-548d-1 hsa-mir-548e hsa-mir-548l hsa-mir-548o-2 hsa-mir-548u hsa-mir-550a-1 hsa-mir-550a-2 hsa-mir-553 hsa-mir-554 hsa-mir-558 hsa-mir-5581 hsa-mir-5582 hsa-mir-5583-2 hsa-mir-5584 hsa-mir-5585
hsa-mir-5588 hsa-mir-5591 hsa-mir-562 hsa-mir-5690 hsa-mir-5697 hsa-mir-5706 hsa-mir-576 hsa-mir-578 hsa-mir-580 hsa-mir-586 hsa-mir-588 hsa-mir-589 hsa-mir-590 hsa-mir-591 hsa-mir-593 hsa-mir-597 hsa-mir-6070 hsa-mir-6079 hsa-mir-6084 hsa-mir-609 hsa-mir-611 hsa-mir-612 hsa-mir-6124 hsa-mir-6125 hsa-mir-616
hsa-mir-624 hsa-mir-627 hsa-mir-628 hsa-mir-630 hsa-mir-632 hsa-mir-635 hsa-mir-636 hsa-mir-640 hsa-mir-643 hsa-mir-644a hsa-mir-647 hsa-mir-648 hsa-mir-6506 hsa-mir-6508 hsa-mir-6511a-1 hsa-mir-6511b-2 hsa-mir-6512 hsa-mir-6514 hsa-mir-6515 hsa-mir-6516 hsa-mir-659 hsa-mir-664a hsa-mir-671 hsa-mir-6717 hsa-mir-6726
hsa-mir-6729 hsa-mir-6733 hsa-mir-6734 hsa-mir-6735 hsa-mir-6739 hsa-mir-6741 hsa-mir-6743 hsa-mir-6747 hsa-mir-6748 hsa-mir-6751 hsa-mir-6752 hsa-mir-6754 hsa-mir-6758 hsa-mir-6759 hsa-mir-6761 hsa-mir-6766 hsa-mir-6768 hsa-mir-6770-1 hsa-mir-6770-3 hsa-mir-6775 hsa-mir-6776 hsa-mir-6778 hsa-mir-6780a hsa-mir-6780b hsa-mir-6781
hsa-mir-6783 hsa-mir-6785 hsa-mir-6786 hsa-mir-6789 hsa-mir-6790 hsa-mir-6797 hsa-mir-6798 hsa-mir-6800 hsa-mir-6801 hsa-mir-6802 hsa-mir-6803 hsa-mir-6804 hsa-mir-6805 hsa-mir-6806 hsa-mir-6809 hsa-mir-6810 hsa-mir-6812 hsa-mir-6816 hsa-mir-6817 hsa-mir-6819 hsa-mir-6820 hsa-mir-6822 hsa-mir-6824 hsa-mir-6825 hsa-mir-6826
hsa-mir-6831 hsa-mir-6832 hsa-mir-6834 hsa-mir-6836 hsa-mir-6837 hsa-mir-6838 hsa-mir-6839 hsa-mir-6840 hsa-mir-6843 hsa-mir-6844 hsa-mir-6847 hsa-mir-6848 hsa-mir-6849 hsa-mir-6850 hsa-mir-6851 hsa-mir-6852 hsa-mir-6853 hsa-mir-6854 hsa-mir-6855 hsa-mir-6856 hsa-mir-6857 hsa-mir-6859-3 hsa-mir-6861 hsa-mir-6862-1 hsa-mir-6862-2
hsa-mir-6864 hsa-mir-6865 hsa-mir-6866 hsa-mir-6868 hsa-mir-6869 hsa-mir-6873 hsa-mir-6874 hsa-mir-6877 hsa-mir-6878 hsa-mir-6879 hsa-mir-6884 hsa-mir-6885 hsa-mir-6889 hsa-mir-6890 hsa-mir-6893 hsa-mir-7106 hsa-mir-7108 hsa-mir-7109 hsa-mir-7110 hsa-mir-7111 hsa-mir-7113 hsa-mir-7161 hsa-mir-761 hsa-mir-762 hsa-mir-769
hsa-mir-7703 hsa-mir-7851 hsa-mir-7976 hsa-mir-8066 hsa-mir-8077 hsa-mir-877 hsa-mir-922 hsa-mir-924 hsa-mir-92a-1 hsa-mir-93 hsa-mir-933 hsa-mir-939 hsa-mir-940 hsa-mir-941-1 hsa-mir-941-2 hsa-mir-941-3 hsa-mir-941-4 hsa-mir-941-5 hsa-mir-942 hsa-mir-943 hsa-mir-95 hsa-mir-96

Transcription factor: ARID4B (AT-rich interaction domain 4B)
